microRNA set: HDAC6
Species: Homo sapiens
Database: miEAA, miRTarBase mature

microRNAs (5):
hsa-miR-181a-5p, hsa-miR-22-3p, hsa-miR-335-5p, hsa-miR-548m, hsa-miR-675-5p
